Organism: Homo sapiens
Source: Harmonizome dataset NURSA Protein Complexes
Set type: protein complex
Association: protein-protein complex associations by identification of protein in complex recovered using IP-MS
Measurement: protein complex by immuno-precipitation followed by mass spectrometry

Genes (99):
ACTG1, ACTG2, API5, ASAP1, BICD1, CCT2, CCT8, CLIP1, CPSF1, CPSF2, CPSF4, CSNK1G2-AS1, CSTF2, CSTF2T, DCD, DEK, DIDO1, DLAT, DLL1, EEF1A2, EML3, EXOSC10, EXOSC6, FIP1L1, FLNA,
GART, GLYR1, GTF2I, H2AC7, H4C1, HNRNPK, HNRNPR, HSP90AA1, HSP90AB1, HSPA1B, HSPA1L, HSPA2, HSPA5, HSPA6, HSPA8, HSPB1, IGFBP3, KANSL1, LMNA, LYZ, MEF2A, MEF2C, MEF2D, MTREX, MYH10,
NDRG1, NELFA, NELFB, NELFCD, NELFE, NOLC1, NPM1, NUCLEOLIN, NUMA1, P4HA1, PARP1, PCBP1, PCBP2, PDCD6, PFAS, PRAMEF2, RBM12B, RBM7, RIF1, RUVBL2, SCAF4, SCAF8, SCYL1, SEC13, SEC23IP,
SEC31A, SLC25A3, SMARCA4, SMARCE1, SYMPK, TARDBP, TCOF1, TOP2A, TOP2B, TRIM21, TRIP13, TROAP, TUBA1C, TUBA3E, TUBB, TUBB2A, TUBB4B, TUBB6, TUBB7P, UBQLN4, VIM, WDR33, ZC3H18, ZCCHC8

Set: EPI-2367-1 (AMPH)
